# hsa-miR-887-5p

Organism: Homo sapiens
Source: DIANA-TarBase v9

Targets supported by HITS-CLIP (4):
FN1, SPIN1, DDX42, NRP1
